Phenotype: adult abdominal segment 1
Species: Drosophila melanogaster
Database: FlyBase phenotype annotations (phenotypic class, or the anatomical structure affected)
Description: Any abdominal segment 1 of the adult.
Identifier: FBbt:00003025
Parent terms: is a abdominal segment 1; is a adult anterior abdominal segment
Child terms with annotated genes: integument of adult abdominal segment 1 (9); abdominal 1 dorsal longitudinal muscle (2); adult abdominal segment 1 anterior compartment (1)

Genes whose perturbation gives this phenotype (8):
- abd-A (abdominal A): abd-A<iab2-K> PMID:2575516; abd-A<iab3-Uab4> PMID:2575516; abd-A<iab4-MX4> PMID:2575516; 2 more
- CtsL1 (Cathepsin L1): CtsL1<unspecified> PMID:9662479
- exd (extradenticle): exd<1> PMID:8582279; exd<1> (somatic clone) PMID:8582279
- ftz (fushi tarazu): ftz<Ual2> PMID:2876778; ftz<Ual3> PMID:2876778; ftz<Ual1> PMID:2876778
- lncRNA:iab4 (long non-coding RNA:iab4): lncRNA:iab4<MX4> PMID:2575516
- Pc (Polycomb): Pc<3> PMID:6813190
- ph-d (polyhomeotic distal): ph-d<2> (heat sensitive) PMID:3920476; ph-d<1> PMID:3920476; ph-d<4> PMID:3920476
- Ubx (Ultrabithorax): Ubx<bxd-1> PMID:17737996; Ubx<bxd-55i> PMID:17737996; Ubx<Cbx-1> PMID:3124114; 1 more

Further genes annotated to more specific terms (7):
- bas (bang-sensitive)
- egh (egghead)
- para (paralytic)
- Pcl (Polycomblike)
- Prosbeta6 (Proteasome beta6 subunit)
- sub (subito)
- trx (trithorax)
